Organism: Homo sapiens
Source: ChEA3 tissue library, endocrine glands
Content: genes co-expressed with the factor in samples of this tissue

Co-expressed genes (300):
GPNMB, ZNF680P1, SOCS4, MAGEC2, CSAG1, MDFIC, MCM7, AC004980.10, MAGEA12, NCR3LG1, GPR3, MTPN, HACD2, CDH24, YWHAG, PAGE2, RP11-330M2.4, HDGFL1, STRIP2, LAMP2, RP11-1070B7.2, IFRD1, MAGEA2B, RP11-259G18.2, CD70,
RRAGD, PALM2AKAP2, HAPLN1, ISL2, RBL1, AC073091.2, THAP12P3, PSEN1, CTD-2561J22.2, RP11-272L13.4, RAB8B, HEPACAM2, SRPK2, TET1P1, ZNF844, AMD1, BAZ1B, RALGAPA1P1, CDC25A, ZBTB11, GNAT3, SUCLA2P2, RP11-959I15.1, HIF1A, CSAG4,
PCSK1, RP11-30H9.1, PTGS2, MYH13, KRT18P54, ZNF887P, VDAC1P12, RP11-320L11.2, TFRC, MAGEA1, CFHR3, FERMT2, VCX3B, OTOGL, MAGEA3, MAGEA2, DYRK3, LBP, ULBP3, SHOX2, NAMPTP1, RP4-814D15.1, DND1, ONECUT2, CPD,
RP1-106C24.1, AKAP9, RCOR1, OR2W6P, ZNF367, GDI2P2, ZNF625-ZNF20, PNP, YES1, ARHGAP5, CDC42, PAGE5, TRPC4, CYCS, AL022344.2, CEND1, WNT16, C9orf153, RIMBP3C, PPM1AP1, SLC6A8, E2F1, EIF4A2P2, MAGEA9B, NUFIP2,
VCX3A, HRK, EZH2, RP11-753G20.2, GNG12, GS1-165B14.2, MTND4P32, SGPP1, CRYZP1, ELOVL7, ANKIB1, SOS2, PABPC1P1, RP3-407E4.4, PTGER2, NUP58, TNPO2, RP3-406C18.2, CDK2, PRL, ZNF398, SMURF1, EGFL6, CTDSPL2, RHEB,
PCDH10, ZNF146, DSCR8, CHD1, FAM111B, MYH4, INSYN2A, LARP1B, ZNF441, LIN54, MKLN1, TAF9, MAGEA5P, VGF, COX6A1P2, ZNF878, SLC39A14, PVR, ZNF433, ZNF823, ODC1, SPDYE16, MFAP3, NDUFB8P1, TRIM9,
SYT1, NAMPT, ZNF184, KLHL15, GCNT1P2, VMA21, PDE12, ARRDC3, HES4, FRAT2, OR8G3, LRRC66, BAG4, FANCA, HASPIN, SAR1A, KLHL11, GARRE1, ADCY8, ATAD2, MTND5P26, DTL, RBM24, SPATA31F1, KRT8P39,
OR2B2, AHR, RPS6KA3, WDR49, RPRD1B, NCAPG2, OR2L1P, HELLS, SLC19A2, KRT75, ILRUN, ANKRD61, PTAR1, HNRNPA1P29, TNFAIP6, RP11-335E8.1, ZNF35, KRTAP19-1, SLC25A1P5, RP11-156P1.2, AC009022.1, NEU1, ZNF443, GUCY2F, RHOQP1,
PTPRO, C4orf46, MEX3D, AC002075.3, CTC-429C10.7, ZNF138, XRCC3, FBXO33, CTD-2540L5.9, KRT12, SERPINB2, TWSG1, CTD-2114J12.1, RLIM, PPP1R3C, PAICSP1, RP11-272L13.2, CNTNAP4, AP1S2, RPL21P121, H4C2, ZNF473, ZFYVE1, WDR76, ZNF420,
H2BC17, REV3L, GAPVD1, SEPTIN7P6, RP11-235P11.1, C2orf66, KLHDC10, H2BC12L, RBBP4, HMGB1P14, IL23R, CTD-2269E23.2, EPHB4, MSH4, CTBP2P8, TXNDC16, FANCB, OR2W2P, AC012497.2, PAQR3, FRG2B, TIPARP, BAZ1A, RASAL2, ERCC6L,
TOR1B, TMEM38A, RNGTT, CGA, GLULP6, HBP1, TMEM196, TLCD3A, LRRC3B, RP11-1070B7.3, RP11-757C15.4, ZBTB34, ADM, MUSK, HOXA11, CXADR, POLR3D, AC004980.7, TUBB2A, DDX20, OR2B6, ARL5B, LCORL, SDCBP, KPNA4,
POLR2J2, RRN3, MAD2L2, PEX13, USP1, BRI3, USP36, ZNF627, AC126365.1, MCM10, CLCN5, USP37, TAF5, CYP7A1, FSTL5, XRCC2, NBPF26, DSCR4, EPHA5, FBXO32, MRPS18BP2, IL19, TSPAN8, GREB1L, RP11-1012A1.7

Transcription factor: ZNF730 (zinc finger protein 730)
